Relations of Homo sapiens TBC1D9B in curated interaction databases, through Pathway Commons

TBC1D9B interacts with ABHD12 (BioGRID) [PMID 33961781]; ADORA3 (IntAct/BioGRID) [PMID 26186194, 28514442]; ALDH3A2 (IntAct/BioGRID) [PMID 26186194, 28514442, 33961781]; AMPD2 (BioGRID) [PMID 26344197]; APP (BioGRID) [PMID 21832049]; AQP3 (BioGRID) [PMID 33961781]; ARL4D (BioGRID) [PMID 33961781]; ARL8A (BioGRID) [PMID 33961781]; ATXN1 (IntAct/BioGRID) [PMID 25959826]; BPNT1 (IntAct/BioGRID) [PMID 28514442, 33961781]; BTNL9 (BioGRID) [PMID 33961781]; C19orf38 (BioGRID) [PMID 33961781]; CEBPD (BioGRID) [PMID 35831314]; CFTR (IntAct/BioGRID) [PMID 26618866]; CLEC2B (BioGRID) [PMID 33961781]; CLK2 (IntAct/BioGRID) [PMID 26496610]; COMTD1 (BioGRID) [PMID 33961781]; CRLF1 (BioGRID) [PMID 33961781]; CTAG2 (BioGRID) [PMID 33961781]; CUL3 (BioGRID) [PMID 35563538]; DHFR (BioGRID) [PMID 33961781]; DKKL1 (IntAct/BioGRID) [PMID 28514442, 33961781]; EEF1AKMT3 (BioGRID) [PMID 33961781]; EFNB1 (BioGRID) [PMID 33961781]; EP400P1 (BioGRID) [PMID 33961781].
TBC1D9B interacts with EVA1C (BioGRID) [PMID 33961781]; F2RL1 (BioGRID) [PMID 33961781]; FAM43A (BioGRID) [PMID 33961781]; FAXC (BioGRID) [PMID 33961781]; FPR1 (BioGRID) [PMID 33961781]; FZD10 (IntAct/BioGRID) [PMID 28514442]; GABARAPL1 (BioGRID) [PMID 22354992]; GABARAPL2 (IntAct/BioGRID) [PMID 22354992, 25416956, 31515488]; GPR17 (BioGRID) [PMID 33961781]; GPR45 (BioGRID) [PMID 33961781]; HLA-DPB1 (BioGRID) [PMID 33961781]; HSCB (IntAct/BioGRID) [PMID 28380382]; ILVBL (BioGRID) [PMID 33961781]; KCNJ15 (IntAct) [PMID 31585087]; KIR2DL4 (BioGRID) [PMID 33961781]; KLRC1 (BioGRID) [PMID 33961781]; L3MBTL2 (IntAct/BioGRID) [PMID 25416956, 32296183]; LAMP2 (BioGRID) [PMID 34079125]; LANCL1 (IntAct/BioGRID) [PMID 26186194, 28514442, 33961781]; LMBR1L (BioGRID) [PMID 31073040]; LRRC55 (BioGRID) [PMID 33961781]; MAP1LC3A (BioGRID) [PMID 22354992]; MAP1LC3B (BioGRID) [PMID 22354992]; MAX (IntAct) [PMID 20195357]; MYCBP2 (IntAct/BioGRID) [PMID 21653829].
TBC1D9B interacts with MYO1D (IntAct/BioGRID) [PMID 26186194, 28514442, 33961781]; P2RY6 (IntAct/BioGRID) [PMID 30833792]; PIP4P1 (IntAct/BioGRID) [PMID 26186194, 28514442, 33961781]; PPFIA1 (BioGRID) [PMID 35831314]; PRKN (BioGRID) [PMID 35256949]; RAB8A (IntAct) [PMID 26824392, 29125462]; RAB9A (BioGRID) [PMID 34079125]; RABL2A (BioGRID) [PMID 22939629]; S1PR4 (BioGRID) [PMID 33961781]; SEC62 (IntAct/BioGRID) [PMID 26496610]; SEMA4C (BioGRID) [PMID 33961781]; SH2D3C (IntAct/BioGRID) [PMID 31980649]; SIGLECL1 (IntAct/BioGRID) [PMID 28514442]; SPINT2 (IntAct/BioGRID) [PMID 26186194, 28514442, 33961781]; TACSTD2 (BioGRID) [PMID 33961781]; TAFAZZIN (IntAct/BioGRID) [PMID 26186194, 28514442]; TBC1D9 (IntAct/BioGRID) [PMID 28514442, 33961781]; TMEM108 (IntAct/BioGRID) [PMID 28514442, 33961781]; TMIGD3 (IntAct/BioGRID) [PMID 26186194, 28514442]; TOP3B (BioGRID) [PMID 35748872]; TRIM67 (BioGRID) [PMID 36215168]; TYROBP (BioGRID) [PMID 33961781]; UBAC1 (IntAct) [PMID 31413325]; VAPB (BioGRID) [PMID 33961781]; VCP (BioGRID) [PMID 23383273].
TBC1D9B interacts with VIRMA (BioGRID) [PMID 29507755].